# Motor Cortex-cluster-SST+ GGTLC3+ Layer 3-5 GABAergic Neuron

Organism: Homo sapiens
Source: Enrichr library Azimuth 2023
Set type: marker genes of a cell type
Resource: https://azimuth.hubmapconsortium.org/

Genes (9):
EPSTI1, GGTLC3, GRIK1, MGAT4C, NMU, ROBO1, SOX5, SST, ZNF385D
